Organism: Homo sapiens
Source: DSigDB
Evidence: PubChem bioassay activity

Targets (7):
- BAZ2B (bromodomain adjacent to zinc finger domain 2B): Potency 56.2341 uM
- EHMT2 (euchromatic histone lysine methyltransferase 2): Potency 11.2202 uM
- MDM2 (MDM2 proto-oncogene): IC50_Mean 3.58 uM
- MDM4 (MDM4 regulator of p53): IC50_Mean 3.58 uM
- SLC12A5 (solute carrier family 12 member 5)
- TDP1 (tyrosyl-DNA phosphodiesterase 1): Potency 6.5131 uM; Potency 8.1995 uM; Potency 11.5821 uM; Potency 16.3601 uM
- TTR (transthyretin)

Compound: hinokitiol
